Mta3
Mus musculus, miEAA, NPInter mature

microRNAs (3):
- mmu-miR-338-3p
- mmu-miR-541-5p
- mmu-miR-758-3p
